Organism: Mus musculus (genes given as human orthologs)
Source: Harmonizome dataset ChEA Transcription Factor Binding Site Profiles
Set type: transcription factor binding site profile
Association: gene-transcription factor binding site profile associations from low-throughput or high-throughput transcription factor functional studies
Measurement: association by data aggregation

Genes (692):
AADAC ABCA8 ABCC2 ABCD2 ABCG2 ABHD17B ABHD17C ABHD5 ACAT2 ACOT4 ACOX2 ACTN4 ACTR8 ADAM28 ADCY10 ADGRF1 ADH1A ADIPOQ AGMO AHCTF1 AHI1 AK3 AKR1C3 AKR1D1 ALAD
ALB ALDH1A1 ALPK1 ALPL AMN1 ANKS4B APOA2 APOBEC1 APOC4 AQP9 ARF5 ARHGEF9 ARID5B ARL1 ARMH1 ARPC5 ASAP3 ASPA ASPNAT ASRGL1 ATAD3A ATP10B ATP23 ATP6V1B1 ATP6V1B2
ATP6V1E1 ATP8A1 ATP9B BACH1 BCAT2 BCL10 BLNK BLZF1 BMF BMPER BPHL BPTF BRAT1 BTF3L4 BTNL2 C1R C1RL C1S C4A C4B C6 C8orf48 C9 C9orf85 CACUL1
CALD1 CBLL1 CCDC120 CCDC141 CCDC15 CCDC162P CD1D CD300LG CDCA4 CDH1 CDSN CEP43 CES1 CFAP52 CFB CFH CFHR2 CHIC2 CIROZ CLDN10 CLDN6 CLEC2D CLEC7A CLHC1 CLIC1
CLP1 CLTC CLU CMAHP CMTM6 COA6 COL17A1 COLGALT1 CPEB3 CPS1 CREBRF CRP CRTC3 CSTB CSTF2T CTH CTSL CXCL9 CXorf38 CYP17A1 CYP2B6 CYP2C8 CYP2E1 CYP3A5 CYP3A7
CYP4A11 CYP4A22 CYP7A1 DACT2 DAPK2 DCPS DDC DENND4C DEPDC7 DERL1 DESI2 DIDO1 DNAI7 DNAJC10 DNAJC17 DPP9 DPY30 DUSP16 DYNLT1 DYNLT2 EAPP EBPL ECHDC1 ECHDC3 ECT2
EDC3 EEF1AKMT1 ENPP3 ENSA ENTPD8 ERBB4 ERC1 ERLIN1 ERMARD ESR1 ETFBKMT ETFRF1 FABP1 FAH FAM169BP FAM20A FAM227B FAM234A FAM50B FBXO3 FBXO47 FBXW2 FCER1G FETUB FGB
FGG FGL1 FHIT FKTN FLNB FLRT3 FMO2 FMO4 FMO5 FNTB FOSL2 FRRS1 FXYD1 G6PD GBP2 GBP3 GBP6 GC GCC1 GGCX GHRL GLTPD2 GNL3L GNPNAT1 GOLIM4
GOT1 GPLD1 GPR35 GPR37L1 GSAP GSR GSTA1 GSTA2 GSTA3 GSTA5 GSTM2 GSTP1 GSTT1 GTF2A2 GTF3C6 GTPBP6 GVINP1 GYPC H1-1 H1-5 H1-6 H2AC11 H2AC13 H2AC14 H2AC15
H2AC4 H2AC6 H2AC7 H2AC8 H2BC11 H2BC13 H2BC14 H2BC15 H2BC17 H2BC3 H2BC7 H2BC8 H2BC9 H2BP2 H3C1 H3C10 H3C11 H3C2 H3C3 H3C4 H3C6 H3C7 H3C8 H4C1 H4C11
H4C12 H4C13 H4C2 H4C3 H4C4 H4C6 H4C8 H4C9 HACD3 HAMP HAO1 HBP1 HBS1L HCAR2 HDGFL2 HFE HGD HJV HLA-A HLA-E HNRNPF HOOK3 HRG HSD11B1 HSD17B10
HSD17B13 HSD17B2 HSD3B1 HSPA1A HSPA1B HSPA1L HSPB8 HYKK IAH1 IFIT3 IFITM2 IFNGR1 IGBP1 IGDCC4 IGSF23 IL1RN IL31RA IL36G IL7 IMP3 INSIG2 INSL6 IQCE ISCA2 ITIH1
ITPRID2 IZUMO1 JUP KANSL1L KBTBD8 KCTD3 KLB KLF9 KLHL25 KLKB1 KNG1 KPNA1 KPNA3 LARP1 LBP LCMT1 LDAH LEAP2 LECT2 LETMD1 LGALS9 LIPC LLGL1 LMAN2 LMBRD1
LONRF3 LRRC3 LRRC61 LRRC8D LRRFIP2 LYN LYST MACF1 MAL2 MAML2 MAOB MAP3K20 MARCHF5 MARVELD1 MAT1A MBOAT7 MED14 METTL3 MEX3C MFAP1 MFN2 MGST1 MICU1 MIR103A1 MIR122
MIR21 MIR339 MIR423 MIR455 MKLN1 MKRN2OS MOCS2 MOGAT2 MPP1 MREG MRFAP1 MRGPRE MRPL48 MSH5 MTHFS MTRF1 MTUS1 MYADM MYL11 NADK2 NAT8B NDUFAF4 NEIL1 NICN1 NINL
NIPAL1 NIPSNAP3B NLRC5 NLRP3 NME6 NME7 NNMT NOL12 NOP53 NOPCHAP1 NOS1AP NPC2 NPLOC4 NPM2 NQO2 NR1H4 NRG4 NSRP1 NSUN4 NUDT12 NUDT13 NUDT19 NUMB OASL ORM1
ORM2 PABPN1 PAK5 PALMD PATE1 PCCA PCDH1 PCTP PDE6H PDE7B PDHB PER3 PHKA1 PIAS4 PID1 PIGU PIK3AP1 PIK3C2G PIK3R1 PIP5K1A PKP2 PLA1A PLEKHF1 PLEKHS1 PLG
PLIN2 PLSCR2 PLXNB1 PML PMVK PNP POLD4 POLG2 POLR3GL PPM1D PPP1R3F PPP6R2 PRG4 PRODH2 PROX2 PRP4K PRPSAP1 PRR14L PRSS8 PSMA4 PSMB10 PSMD13 PSMD4 PTGR3 PXK
R3HCC1L RAB20 RAB26 RAB40B RAB43 RAB6A RAB7B RABGGTA RAD54L2 RALB RALGPS2 RANBP9 RASA4 RASGEF1B RBP1 RCHY1 RDH16 RDM1 RELB REN RETREG3 RICTOR RIF1 RIOK2 RMP64
RNASE10 RNASET2 RNF125 RNF170 RNU11 RORC RPS10 RPS27A RPS4X RPS6KA3 RRBP1 RSPH3 S100A1 S100A13 S100A14 SAA1 SAA2 SACK1F SAMD9L SARS1 SCD5 SDCBP SDHAF1 SDR42E1 SEC24A
SECTM1 SELENBP1 SELENOH SERPINA1 SERPINA11 SERPINA12 SERPINA3 SERPINC1 SERPINF1 SERPING1 SFMBT1 SHCBP1L SHH SHMT1 SIAE SIRT3 SIRT4 SLC10A1 SLC10A5 SLC17A4 SLC18A1 SLC20A2 SLC22A25 SLC22A5 SLC25A14
SLC25A15 SLC25A5 SLC26A1 SLC2A2 SLC30A10 SLC35D1 SLC38A7 SLC39A13 SLC47A1 SLC6A13 SLCO1B3 SLCO1C1 SMG7 SMIM19 SMYD5 SNF8 SNHG14 SNORD83B SNORD93 SNRK SNTG2 SORBS2 SOS2 SP100 SP110
SPA17 SPATC1 SPC24 SPECC1 SPMIP3 SPTY2D1 SRPK2 SSPN ST7 STAG2 STAT3 STEEP1 STN1 STX8 SUCLG2 SULT1B1 SUN1 SUSD1 SVIL SYT11 SYT12 TAAR1 TAF15 TAF6L TAGAP
TANC1 TANGO2 TARS1 TAT TBC1D10B TBC1D15 TBC1D20 TBC1D2B TCHHL1 TDO2 TDRKH TENT4B TENT5A TFCP2 TFE3 TFR2 THADA THAP12 THAP6 THBS1 TIMM21 TIMM8A TLCD2 TLCD5 TM7SF3
TMEM107 TMEM144 TMEM14A TMEM52B TMEM53 TMPRSS4 TMT1A TMT1B TNFAIP6 TNFRSF12A TNFSF14 TNK2 TNRC6B TP53 TRAF5 TREH TRIM11 TRIM13 TRIM26 TRIM5 TRIM62 TRIM69 TSEN34 TSHZ1 TSHZ2
TSLIG3B TSPAN31 TTI2 TUBA1B TUBG1 TUFT1 TXLNG TXNDC12 UBE2L6 UBP1 UGT2A3 UGT2B10 UGT2B17 UGT3A2 UNC93A UPP2 UQCC6 UROC1 UTY VARS1 VCPIP1 VCPKMT VNN1 VNN3P VPS41
VSTM4 VTA1 WBP1L WDR76 WHAMM WRAP53 XDH YIF1B YTHDF2 ZBTB20 ZBTB21 ZBTB44 ZBTB7C ZDHHC9 ZER1 ZFAND4 ZFYVE19 ZMYM2 ZMYM5 ZMYM6 ZNF14 ZNF146 ZNF169 ZNF266 ZNF3
ZNF317 ZNF362 ZNF383 ZNF43 ZNF433 ZNF442 ZNF471 ZNF585A ZNF605 ZNF616 ZNF652 ZNF7 ZNF746 ZNF750 ZNF799 ZNF821 ZNRF1

Gene set: EGR1-23403033-LIVER-MOUSE
Study: PMID:23403033
